Experiment (factor, PMID, method, cell type, species): NR3C1 21868756 CHIPSEQ MCF10A HUMAN
Species: Homo sapiens
Database: ChEA3, literature ChIP-seq library
Content: genes bound by the factor in one published ChIP-seq study

Putative targets (1022):
NEO1, TP63, KAT14, ASXL2, VAV2, DUSP5, GGACT, EIF3H, POTEA, ZNF674, CDHR3, NDUFA10, TAT, FSTL5, ZNF667, RNF144A, SPRY4, RBBP6, RCC2, RTKN2, INTS10, UBE2E2, GFRA2, SRPK1, PRSS27,
NCKIPSD, RASAL2, SMTN, ARFGEF2, CPO, CBX4, RBM26, MIR564, BRINP2, SH3TC2, WWC1, FADS6, CALCRL, FCRL2, SNORD123, BDKRB2, ACKR3, KCNG1, RFC3, MAFB, ELP3, DIP2B, RSRC1, EID3, PPP1R3C,
SLC9A8, PCSK1, RNGTT, QTMAN, ATIC, POU3F4, NSMAF, PHLDA1, BOD1, BARX1, CNOT6L, ABLIM3, PDLIM4, ZC3H7B, ADAT2, LMNTD1, MIR101-2, B9D1, MIRLET7D, RXRG, RIC8B, TLE1, SLC2A1, RAB3IP, PLEKHH1,
PWWP2A, TNFRSF13B, SCNN1B, PPP1R2, TGOLN2, INTU, TEKT3, PON2, PEX7, PWWP3B, PPIAL4C, SLTM, ZBTB18, PDE7B, BLK, RUNX3, BTG1, IRX4, SNX13, MIR2053, MIR147A, GUCA1C, USP46, EEPD1, SENP8,
MRGPRG, PTPRJ, TOX3, RPS6KC1, MAOA, SPATA2, GNB4, NCOA6, HDAC8, FBXW12, TTC12, MKLN1, MIR622, ABHD15, CD48, CTSD, POLR1D, NHLRC3, PPP6R3, BTNL3, CLDN8, CSRNP3, MYSM1, DIRAS2, SLC60A1,
WNK2, SYK, TES, DSPP, MAP4K3, PRR16, CSGALNACT2, RACGAP1P1, KLF12, RYR3, B4GALT1, SLC30A10, IBSP, SERINC2, BRINP3, PPP1CC, SEC31A, SAMD4A, RIMS4, FOXQ1, UBR2, H3-5, PPP3CA, EBF2, TNC,
ISX, HAS2-AS1, SIX3, USP39, GDF6, CFHR2, COL23A1, SHANK1, RAD23B, RAB11FIP2, ZNF438, EXPH5, NELL2, RILPL1, PLEKHJ1, MSN, IYD, AGO2, MIR1973, CTCFL, GUCA1A, AKAP12, FNBP1L, CPSF6, AKR1B15,
TEX15, PRKCE, SLC22A2, LUC7L2, CDC42EP3, CAMK1D, ASAP2, RPL39L, COL1A2, SRGAP2, DICER1-AS1, STK25, MIR938, MATN1, ZFYVE26, ATF1, SPDYA, KRT77, DKK3, PRKDC, SERPINA9, SFRP5, CHST9, ANGPTL5, CLDN12,
SARS1, MORF4, OLFM1, KATNAL2, MARCO, FKBP8, TRMT10C, SH3BP4, NMBR, DKK1, JADE1, TFF2, SYTL2, FAM91A1, FIP1L1, NRP2, TIGD2, PTAR1, PER2, ABHD11, ARL9, TGDS, MAP10, ZEB2, GALC,
MYO18B, CHD2, PRRX1, HMHB1, NKAIN2, GJD4, NPHP3-AS1, PLA2G2C, AGFG1, CITED2, MTHFD2L, STK24, EIF4E3, DRC11, RERG, CDK1, SERBP1, TAOK3, MRM1, PAX3, TMTC1, DOK7, MRPS33, LMO7, ALOXE3,
ECE1, USP30, ZFP36L2, PANX1, GOSR2, GSS, ZMAT3, FSHR, ZNF703, RAPH1, CDC14C, HELT, ATXN10, CEBPB, COL5A2, SDHAF2, ARRDC5, TUT4, RGS18, SEC24C, RAVER2, CAND1, WSB1, LINC00052, NEBL,
CLASP1, RASGRP1, PTPRM, RHOB, CEMIP2, RAD51B, KLK8, GPM6A, FAM234B, RLF, FAM161B, CSNK1E, KIF2B, PPARGC1B, HECTD1, ARL4C, DNAJC10, GRIA3, SPAG16, ANKRD30A, CR1L, DLG5, PLEKHA2, CNOT9, APCDD1,
NFIB, CHD9, CERS6, PAICS, CETP, PARD6B, CLIC5, EDNRA, SLC1A1, TENM2, STK3, CDH11, ACACA, PROX1, AKR1B1, CCL4L1, ATXN1, CRY1, MAN2B1, LMX1B, GUCY2D, PPIAL4G, PID1, EPRS1, TOX,
DCHS2, IPO5, TMTC3, FAM177B, HOGA1, ADI1, SIX4, GADD45B, EEIG1, CXCL12, SLC4A4, BOD1L2, SLC25A24, SHISA9, MBIP, MLLT3, ZNF639, GRB10, TSEN2, NRCAM, TRIM43B, GULP1, ENTPD6, TRPS1, NDUFB1,
VPS35, CACNA1C, NR3C1, LINC00113, EBF1, PDZD2, CHST4, HAAO, CLXN, SORCS3, MIR1252, SFRP2, DYNLT1, CREG2, NPTXR, WNT7B, OSTC, HAND1, CDH8, ASB4, EPHA4, THADA, RPS29, DGKH, MAP2K3,
TICAM2, CLLU1-AS1, PTK2B, TLL1, UFC1, CD34, IL36RN, TIPARP, TBL1XR1, DCT, CXCR6, UBASH3B, FBXO16, NR2E3, ZDHHC17, TXNRD3, WHRN, PKNOX1, PLA2R1, RGPD8, CD163, PPP2R3A, CFDP1, TTC39B, CDK5RAP2,
HAO1, PCBD1, PDIA6, SRGAP1, ATOH8, PLXNA2, GOLPH3, MTSS1, PDS5A, JPH2, SOBP, SLITRK1, MAPK10, STK39, STOML3, JCAD, LINC00222, GUCY2C, HS6ST3, KCNQ1OT1, SGK1, IRX5, HMGN2, SLC5A5, BRIP1,
URM1, LINC00158, DPP10, NR3C2, PCOLCE2, FGGY, PHF3, GUCY2GP, GPR35, FGF4, CORIN, MYO16, FLRT3, HPCAL1, ABCG2, GPN2, PADI1, UCK2, PKDCC, EFNA5, LHPP, ANGPTL1, BZW1P2, ZMYND8, MIR1913,
ZNF474, CHML, DYSF, CSNK1G3, LIMK1, PLIN3, GNG7, ENPP2, YWHAQ, KLHL29, DSCR9, RPL21P44, SLA, RNF220, WDHD1, STXBP5, PTPRG, ADAM10, NCAM1, ADAMTS2, MROH1, B4GALT5, VAMP8, LPAR1, CLEC16A,
CCDC93, ZNF385B, N4BP1, SOCS1, CHRNA1, CLCA4, MIR585, CIBAR2, CNGA3, PIAS1, CDKN3, F3, PTPN4, DDHD1, YPEL1, TMPRSS5, CIDEC, SARDH, CPNE5, IFT52, MACROH2A1, H2AC6, DPYSL2, CTDSPL, LRATD1,
LINC02381, AKR1B10, FOXP1, ACSM3, PRKX, SORL1, EPB41L2, CTAGE1, RTL6, CFAP73, HLCS, PLA2G2E, SAA4, OR11H1, FOXB2, AGPAT5, FAM53B, PNPLA3, GRID2, EFR3A, ATP13A4, BOD1L1, ADRA1A, TAFA5, KLF6,
VCF1, ARHGEF26, XPR1, AQP1, OSBPL5, ARL4A, CD320, KHDRBS3, ADGRA2, GPC6, ZNF648, PMVK, EID1, BTN3A1, SMIM43, NPHP3, AGTPBP1, NR5A2, TPD52, EHF, NT5C2, DGAT2, CLEC2L, APOL6, FUCA1,
CCDC138, TMEM207, RUSC2, TNS3, KLRD1, BCL6, SLC45A4, ENTHD1, ADRA1B, TMEM138, STX4, MLN, ALDH18A1, DNAJC6, ST3GAL5, SP9, CXCR5, NSUN7, PRPS1, KCNC2, SKINT1L, NANOS3, WIPF1, TTC7B, TSPAN5,
FAM30A, TRDN, PICSAR, MIR204, GSTM3, DAP, HECTD2, FAM157A, GRIK4, JPH3, MIR569, SP110, APBB2, ROR1, TFF3, DEGS2, SNX8, GRHL2, CDK20, YPEL5, CMTM8, ZDHHC18, HACE1, DOCK5, MIR944,
PUM2, AZU1, BANP, LDLRAD3, OTOAP1, SIX6, STMN1, CCDC122, MIR1231, METTL15, MMAB, GCNT3, MAEL, MTUS1, GARIN2, RAPGEF1, ARG2, RASGRF1, ZNF791, HSCB, ARIH2, PELI1, ACHE, PDGFC, NEK11,
DRC8, BTBD2, CD9, ENTREP2, CEP112, MCM6, GYPC, GPM6B, CDH19, MPHOSPH9, TGIF1, AZIN1, NRXN3, DACT1, TP53BP2, TRMT11, HSBP1, MCU, NDRG1, DAOA, POLR1F, SUPT3H, P2RY1, ADGRL2, PSAT1,
SERP2, CPEB4, ST3GAL1, SNAI2, RUMY4, H1-3, ANKRD20A8P, SLC39A10, CYB5D2, ARL3, CBS, MIR1200, OGFOD2, AKAP8, CAMK1G, USP13, GK5, TECTB, RAPGEF2, KIRREL1, CHST3, PKD1L1, JAG1, SBNO1, MRPS11,
SCOC, PCDH9, IRF8, CXCL2, PKP2, PABPC1P2, HYDIN, LIG1, CBLN1, KDR, CALCB, BAIAP2L1, PLCB4, ABCD3, ANKRD50, MUC12, CYYR1, MIOS, ESRRG, ZNF608, KYNU, FZD6, SCARNA20, ST8SIA4, FIGN,
DIS3L, ADAM32, TFCP2L1, NKD2, BCAS4, MIR675, RAB7A, FEM1B, MIR548A3, PITX2, SYNRG, NIPAL2, ACBD6, GARIN4, MSI2, ZNF133, MLF1, JOSD2, ZNF462, PPP3CC, FMR1NB, NTRK2, ILDR2, SETBP1, LDLR,
FOXR1, BMP4, UBL3, ATAD2B, STC2, PURG, VAPA, CTTNBP2, QPCT, CRYGN, CADPS, RHOU, EPS8, SPRY2, PGLYRP3, TBX18, NUB1, RYBP, CELA1, SLC46A3, PKIA, ADAMTSL2, DUSP1, SOCS3, DDAH1,
TSPYL2, GSN, FRY, DLEU7, MIR595, TIMP4, GOPC, MBOAT2, DIRC3, ULK4, FOXO1, UBASH3A, F13B, SLC2A6, FOXD2, DTNA, PROC, SLC9A4, OPLAH, ANKRD1, KIT, PARVA, ALDH1A1, NBPF15, LARGE1,
SMARCA2, GRAMD2B, CBX8, UBE2T, NOVA1, STK32C, ZNF804A, PTPRO, PPP1R12B, HAS2, SH3PXD2B, MIR548F1, PPM1A, SLC26A3, KLHL3, TRIB1, SI, PCNX2, BMPR1B, EPHA2, H4C8, DDX3X, ACSL5, ZNF615, DUSP4,
P3H2, MYOM1, SALL1, MIR1208, REPS2, RPL29, GSE1, DENND3, SEL1L3, MRPL1, NYAP2, TGFBI, HIP1, NRG1, ERGIC1, MAP3K20, IRX6, KCNMB3, KLHL38, IRS2, GSDMC, RAB1A, SPATA31C1, SLC2A10, SRPX,
SIX2, WAC, COPS8, CALB1, PSG6, GLI2, NRP1, BRINP1, ADGRF1, FLRT2, BNC2, UBE2E1, CD109, HOXD1, SLITRK6, C1D, H2BC8, CYSLTR2, TAB2, ALDH7A1, EDDM3A, SOX1, MIR548Q, IL1RAPL2, BMP3,
FAM13A, TIAM2, TMSB4XP8, GLRA3, HAUS3, SCAF11, SPATA17, DAZL, ACAA2, PEDS1, ZHX2, LMCD1, GGCX, HIPK2, RCOR3, CMAHP, MIR635, FBXL18, RTP1, EDN2, DAP3, SYT4, MEIS2, GPAM, ZWINT,
SCNN1G, NOX1, DDC, SRC, AGPAT3, AREL1, CLDN10, PITRM1, PRIMA1, OR10T2, GRIA1, CHEK2, NEMF, CLDN19, AZIN2, OGDH, ARMC3, KCNN3, ERCC1, GALNT15, CTNNB1, EDN1, DEFB115, SYT2, CIITA,
RALB, SANBR, NEDD4L, TLCD2, ZNF333, POM121L1P, SQOR, PNPLA5, LHFPL6, BMPER, NMS, FAT3, TRPC1, CBR4, NT5C3B, FGF12, PRSS38, PDE6A, FBXO11, VPS8, VPS37D, CYTH1, KCNJ2, NEK1, GAST,
LIG4, DZIP1, ZNF341, FAM50B, ARID1B, LRRC27, ANKRD28, FOXI1, EZR, TPRA1, MKNK1, UBE2NL, TRIM42, FN1, PTPRS, GATB, CHRM3, TOM1L1, DENND4A, FAN1, KRTAP10-11, MRPL46, RANBP2, SULT1B1, ETAA1,
TBX15, CELF5, TULP4, RFX8, TRERF1, CROCC, SPP2, AACS, TTC32, PRKAG3, LRRC1, TMEM170B, BBS2, KCNJ6, ENPP4, ADAMTS9, OR10A7, NKX3-2, PPARGC1A, SLC37A1, MIR1296, SH2D4A, SH3GL3, CYP7B1, TCF7L2,
MIR548A2, IKZF2, RNF217-AS1, NWD1, PROKR1, TOX2, SLC13A1, IGFBP3, SHOX2, CST9L, WLS, CD82, PDHB, SYBU, DNMT3L, TNFSF13B, CENPF, SLC22A3, ACAP2, PPIAL4F, GRIA2, ABTB3, CBLN2, CD83, RPL38,
ADCY8, URB2, ARMC7, MIR1-2, EDNRB, SOHLH2, TGFBR2, CLP1, CDC42BPA, ELMO2, KCTD12, NFIC, SORCS1, PRSS58, BCAT1, CUX1, PLB1, B3GALT2, HEATR3, DNAJC24, CPEB2, APOL3
